microRNA set: regulation of skeletal muscle fiber development
Species: Mus musculus
Database: miEAA, miRPathDB GO Biological process mature

microRNAs (1):
mmu-miR-2861
